Fibroblasts, Lung and lymph node
Mus musculus, singleCellBase

Papers: Comparative Molecular Analysis of Cancer Behavior Cultured In Vitro, In Vivo, and Ex Vivo
Tissue: Lung and lymph node

Markers, PMID 32183351 (2):
Thy1, Dcn
